Gene list: Osteopontin-mediated events
Species: Homo sapiens
Database: Harmonizome dataset PID Pathways
Link: http://public.ndexbio.org/#/network/94bf7f2a-6194-11e5-8ac5-06603eb7f303
Set type: pathway
Association: protein-pathway associations from curated pathways
Measurement: association by literature curation

Genes (31):
PIK3CA, PLAU, MAP3K1, SYK, RAC1, BCAR1, CHUK, MAPK1, CDC42, CD44, VAV3, MMP9, RHOA, PTK2B, NFKB1, SPP1, PIP5K1A, MMP2, MAPK8, MAP3K14, ILK, NFKBIA, ITGB3, PIK3R1, MAPK3,
ITGAV, FOS, GSN, RELA, JUN, ROCK2
